Disease: Congenital Mydriasis
Species: Rattus norvegicus
Database: Rat Genome Database disease ontology annotations
Identifier: DOID:9002120
Parent terms: is a Hereditary Eye Diseases; is a Mydriasis
Child terms with annotated genes: Multisystemic Smooth Muscle Dysfunction Syndrome (1)
Evidence codes: ISO sequence orthology

Genes annotated directly (1):
- Itpr1 (inositol 1,4,5-trisphosphate receptor, type 1): ISO from ClinVar PMID:25741868

Further genes annotated to more specific terms (1):
- Acta2 (actin alpha 2, smooth muscle)
